Organism: Drosophila melanogaster
Source: FlyEnrichr library GO Biological Process 2018
Set type: genes annotated to a Gene Ontology biological process

Genes (35):
- ADD1 (ADD domain-containing protein 1)
- AGO2 (Argonaute 2)
- Arp6 (Actin-related protein 6)
- Atf-2 (Activating transcription factor-2)
- bin3 (bicoid-interacting protein 3)
- blanks (blanks)
- CG8677 (uncharacterized protein)
- crol (crooked legs)
- Dcr-2 (Dicer-2)
- Dp1 (Dodeca-satellite-binding protein 1)
- fl(2)d (female lethal d)
- Fmr1 (Fragile X messenger ribonucleoprotein 1)
- Gas41 (Gas41)
- Hnf4 (Hepatocyte nuclear factor 4)
- Hsc70-4 (Heat shock protein 70 cognate 4)
- Khc (Kinesin heavy chain)
- Lhr (Lethal hybrid rescue)
- Mcm10 (Minichromosome maintenance 10)
- MTA1-like (Metastasis associated 1-like)
- nub (nubbin)
- Odj (Oddjob)
- piwi (P-element induced wimpy testis)
- r2d2 (r2d2)
- snf (sans fille)
- stwl (stonewall)
- Su(var)2-HP2 (Su(var)2-HP2)
- Su(var)205 (Suppressor of variegation 205)
- Su(var)3-3 (Suppressor of variegation 3-3)
- Su(var)3-9 (Suppressor of variegation 3-9)
- SuUR (Suppressor of Under-Replication)
- Tlk (Tousled-like kinase)
- upSET (upSET)
- vig (vasa intronic gene)
- vig2 (vig2)
- XNP (XNP)

Gene list: heterochromatin organization (GO:0070828)
